Factor: FOXP2 (forkhead box P2)
Species: Homo sapiens
Database: ChIP-Atlas target genes
Method: ChIP-seq peaks within 1 kb of the transcription start site, averaged over public experiments; at most 1,000 genes are listed

Genes ranked by mean peak score (1000):
TRIB1, CBLL1, BROX, AIDA, SPOP, TBC1D17, AKT1S1, DUSP11, NOP14, GRK4, HIBADH, DHX40, PHLPP1, ABCF1, BTG1, CITED2, KLHDC2, TPRG1L, OSR2, MAML3, TAB1, FUZ, FBXO32, TNFAIP1, IFT20,
DHTKD1, SPAST, MARCHF8, NFE2L2, TPTE2, CCDC28A, EXOSC5, BCKDHA, PIH1D1, GPANK1, CSNK2B, NDRG1, FAM8A1, YTHDC1, ARID5B, MSL2, APP, FNTA, NFIA, RNF139, ARIH1, KIZ, WDR48, SCN11A, UBL7,
TBL1X, RBM22, BNIP3L, FOXP1, MTRNR2L2, WDR20, HSP90AA1, JUNB, STK11, NEK7, TSFM, OPA1, NUF2, TRIP4, GTPBP8, HM13, SMIM14, PARL, SELENOH, ERI1, TIMM9, KIAA0586, STX16, INSR, SSRP1,
FOXJ3, GMFG, PHF3, HINT3, JUND, SIDT2, USPL1, HMGB1, NME1-NME2, NME1, TCF4, TMEM167B, OTUD1, MTRNR2L8, CCNL1, SLC39A7, RXRB, KAT6A, DUSP4, ECT2, MRPL55, CCNDBP1, SEC14L1, VTA1, NMBR,
ATXN2L, WBP2, RIF1, ATG2A, CCDC86, UBE2B, CDKL3, CLP1, SLC25A45, LRRC59, HMGB2, UCHL5, SBF2, RO60, RFFL, MCM7, AP4M1, PPP1CC, ZNF395, NCOA5, ASB8, PPP1R35, PRKRIP1, ZSCAN18, MRPS23,
PCMTD1, NPAS4, DEPTOR, UTP23, LRP12, YIPF4, VCPKMT, SAP30, WDR35, TTC14, CREBL2, XPO7, MAK16, ATF3, TNRC18, NADK2, UTP25, ASNSD1, ASDURF, SLC25A16, ISG20, APOL2, NOL11, TBC1D15, SERINC1,
PKIB, C18orf21, MTF2, DISC1, WTAP, SOD2, RNF103-CHMP3, RMND5A, PABPC1, DHX8, WDR36, CLK1, SINHCAF, NAB2, LRRC37A3, GAS1, CTDSP2, CIC, AHCYL1, ZSWIM4, SLC30A5, CDC42, BRD3, EAPP, NDUFAF6,
ATG9A, ANKZF1, MAGOH, CNOT2, RBFOX2, HIRIP3, SH3BP5L, TXNIP, C18orf32, GOLGA5, HERPUD2, RPS26, PICALM, OSBPL2, SARAF, PLEKHM3, ZNF250, PRMT9, LYSMD3, PDE8A, SCAF11, APPL2, DHX36, RANBP2, SPRED2,
CCAR2, ERLIN2, CCNH, NUP54, SNAPC5, BRF2, GTF3C3, MRPL39, DNAJC24, DCDC1, KRT18, BDP1, TSC22D4, STAT3, NUMA1, MZF1, LRTOMT, FRAT1, ZNRD2, CAMLG, ABT1, HBS1L, R3HCC1, VIRMA, HADH,
MKS1, ZC3H10, INTS4, RMND1, MRPL45, DLC1, DCPH1, SLC25A32, RLF, DCAF13, AMZ2, RPS13, MRPS31, YPEL3, RGPD8, RGPD6, RGPD5, MTMR14, MCOLN1, EPRS1, IFT172, EIF3M, ABHD16A, RLIM, CLNS1A,
BAZ2A, AP3S2, PI4K2A, MAP3K13, C5orf24, STAG2, PSMD9, PCM1, HPD, FAM227B, DTWD1, TEFM, PPP1R3D, KANSL3, FAM217B, NOC4L, LRATD2, EPHA3, DPY19L4, DDX51, TBCEL-TECTA, TBCEL, STAG1, PPP1R11, TSPAN10,
RAPGEF6, NPLOC4, CCDC117, ZBTB35, ZCCHC7, GPR19, TSC1, GFI1B, EPC2, AGGF1, NIBAN3, SEMA3E, RPL27, R3HDM2, CCDC91, RPS15, HS1BP3, SF3A3, CSNK1A1, PUF60, GPR146, DNAJC6, THAP5, DNAJB9, YWHAZ,
OPA3, MYBL1, BAHCC1, WASHC5, USP36, NSMCE2, GOSR1, GMCL1, ELK3, DOP1A, BTBD8, AP2A1, AFTPH, SOS1, CFAP54, AGO1, UBA6, ANKRD46, HBP1, DYNC2I1, SEC22A, NSRP1, COMMD9, ZNF233, WDR45B,
WASHC4, TRMT61B, THAP1, MRPS15, EIF3D, CRBN, RAD21, PAFAH2, FHIP1B, EIF4B, TSEN34, STXBP3, MBOAT7, GTF2H3, ERLEC1, EIF2B1, ASB3, NOP2, GARS1, DCP1B, CDK4, ZNF721, PIGG, ALG10B, PPP4R3A,
ALG10, TMEM41A, SEC31A, YPEL5, CTNNBL1, TOGARAM1, TBL3, RAB7A, KLHL28, PPOX, PNPLA8, TMEM248, TBC1D9, TBPL1, PSMF1, VPS26C, NOL7, MRPL40, INTS12, HIRA, GSTCD, CYRIB, UBE2Q1, TFB2M, SLC44A1,
CNST, OAZ2, TACO1, SIK2, IQSEC3, PCGF1, INTS5, TFDP2, SAR1B, TNIP1, RPS3A, PAIP2B, MACIR, KIAA1191, ACBD3, EIF4A3, MAP2K7, LRRC57, HAUS2, ATG5, MYC, RAB5IF, TRAPPC9, SOWAHC, SEPTIN10,
NAPA, ZNF740, TRIQK, CSAD, POM121, POLD3, FICD, GTPBP10, ZER1, TSPAN4, PIGK, MAP1LC3B, FBXO31, PPP2CB, MED23, DPAGT1, CLDN12, CD55, EIF2S1, ATP6V1D, PMPCB, EYA1, EXO1, RNF7, MRPS14,
MAP2K1, MAF1, NDUFA12, BCAS3, PPP1R21, ORC5, MAP4K5, ATL1, SNX17, RARS1, PCBP2, HIPK1, EIF2D, EIF2B4, SCRN3, CIRSR, ZNF212, LMTK2, CORO1C, ASPH, MYL5, ATP6V1C1, ATP5ME, RPL37, XPOT,
SSNA1, MANBAL, ANAPC2, TRIM33, NRBF2, WDR4, OGT, NDUFS2, SH3TC1, RPL5, SLC60A2, ADAMTS6, SLC38A2, RFX1, ZCCHC9, POLI, LARP1, DIAPH1, CDKN2D, CCT8, TSG101, SERINC3, RABGGTA, FEZF1, BCL10,
STX18, SF3B6, RPS6KA5, PPME1, NMI, HARBI1, FAM228B, DGLUCY, C2CD3, ATG13, ZNF286A, ATP5MJ, GSKIP, ATG2B, SRSF7, YARS1, VPS37A, S100PBP, PBK, CNOT7, TBC1D23, SIRT2, NFKBIB, KLHDC10, XTBD1,
CSTPP1, BAX, PPP1CB, NUP153, ZMPSTE24, WDR53, TTC9C, NTAQ1, NCOA3, HNRNPUL2, FBXO45, ZNHIT3, TOB2, TNFRSF10B, ATOSA, ATP6V0D1, YTHDF3, TTI2, TSSC4, MFF, CLK2, CENPC, UBE2V2, SLC12A6, PIBF1,
HEXIM1, DMAP1, DIS3, TMED7-TICAM2, TMED7, TATDN3, STK38, SELENOI, OMA1, NSL1, NLRP1, KLHL12, DAB1, ADGRF3, POT1, GTF2B, GORASP2, STK17A, CLIC4, VPS28, TBC1D14, ORC4, MBD5, C19orf53, ATG16L1,
RABGAP1L, NDUFS3, KBTBD4, SNU13, MED17, COA1, ZNF696, PSMD12, GET4, CUTC, COX15, EIF3H, CCNE2, ATAD2, UBAP2L, TMEM68, TGS1, LTAP1, ZNF609, PIK3CA, CSPP1, CCDC102B, ZSCAN25, TRA2B, NUP58,
NDUFC2-KCTD14, NDUFC2, SREBF2, RAB10, MYO9B, MORC3, HAUS8, PLD3, YJU2B, C19orf47, RRS1, PSMD3, FAU, ELK4, CALB1, VCF1, MTNAP1, SNRPB2, NDUFAF5, ESF1, CEP83, TMEM14C, AOPEP, SSU72, SMARCD2,
SF3A1, MTMR9, MEMO1, CEP164, CCDC157, C8orf33, SLC25A3, NBR1, BBC3, UBA52, TMEM52, PLEKHF2, MAN1B1, KIFC1, HSPA9, CHMP1B, XRRA1, U2SURP, SPCS2, PKNOX1, KDM2A, DSE, REXO2, PRC1, MAN2C1,
JRK, ELOC, ALKBH2, TMEM170A, RPL22L1, NACA, DSTYK, ZNF3, ZBTB2, AATF, ZNF148, FBXO38, EIF3K, CYB5R4, USP30, NDUFV1, AVPI1, ZSCAN22, SRP9, PIGC, GALK2, AEBP2, TCHP, RFXAP, DNAH6,
ALG13, SPRY2, ZFP36L1, VAPB, MDC1, CHIC2, WASF2, DNAJC27, ARHGEF12, CYBA, ZHX1-C8orf76, ZHX1, XKR7, NECAP2, MTERF1, ZNF8, TAF13, RINT1, PSMC4, GEMIN8, UBE2V1, PAIP2, INTS1, H2AC19, H2AC18,
GGNBP2, DUSP6, DTNA, DUSP10, LETM1, DHDDS, COQ8A, CCDC59, SLC37A3, CEP120, TOP3B, TMEM101, SOX12, MRPL21, MGST3, LSM5, KRAS, KDM1A, IGHMBP2, GGCX, ARRDC3, LOC102724594, U2AF1, EIF2B3, P2RX6,
MAFF, ZSWIM7, TTC19, SLC1A5, PHIP, MAZ, BRAP, ACAD10, URB2, TAF5L, SRFBP1, SNRPB, NEDD9, BLTP2, FIGNL1, DNAJC25-GNG10, DNAJC25, THOC1, PRPF38A, ORC1, FRAT2, BSDC1, AASDH, ZNF248, TUT7,
MOB4, ING3, FLYWCH1, ADRA1A, ZC3H15, ZBTB45, SNAP47, RPS20, JMJD4, UQCC1, MAPK1IP1L, LRRIQ3, FPGT-TNNI3K, FPGT, CWC25, TUT1, POMK, PCDH9, FAF2, ELP3, DDX46, TMEM175, SRSF5, METTL25B, PROS1,
PPP4R3B, ISG20L2, GID4, GAK, EFHC1, COX19, ATPAF2, TUBG1, RETREG3, GPBP1, CDK5RAP1, NFX1, MFSD1, CNOT11, CLTC, SNRPE, PTCD1, EIF3C, CPSF4, ZNF324, TXNDC9, RTN3, EIF5B, DNAJB6, DENR,
USP2, MRPL12, MKRN1, LAMTOR5, ASCC3, VPS72, PTBP3, UBXN6, PIGF, CRIPT, SERP1, PDE4A, EIF2A, TRIM37, SNRPC, PUS1, HCFC2, GLT8D2, VPS18, UBE3C, RUSC2, ATP5MF-PTCD1, ATP5MF, ADAMTS10, TAMM41,
SURF6, NME7, DCAF8, BLZF1, PSMG1, CCNT1, ZNF169, SRSF4, SCAND1, POLR2G, PNRC1, OSBPL1A, MAGOHB, GPATCH8, DNAJC19, DLD, CALM2, CABIN1, TSEN15, POMZP3, MAP3K7CL, EID1, DCAF5, UBE2D2, SYNPO,
DCP1A, ASF1B, TVP23C, TMEM267, PRICKLE4, FRS3, EIF4EBP3, TRAM1, SSBP1, RRN3, RNMT, MED9, MATCAP2, MIMS1, WDFY2, CDC50A, STMP1, STAT1, SKIC2, NELFE, LRRC37B, LOC100289561, FBXW9, C8orf82, ZZEF1,
TRNAU1AP, CYB5D2, CLINT1, YKT6, SVIP, RNF19A, PPM1D, PBRM1, NFAT5, GNL3, ACAD9, SRSF11, SRSF1, MAML2, KLHL24, GARRE1, CCNA2, ARF4, UMAD1, SUMO1, SEC13, MOK, COPS4, ZNF891, ZNF10,
SPG11, SEMA6A, SAMD4B, RTL10, MNS1, GRPEL2, GNB1L, CRTC2, AP5Z1, ZNF554, USP8, RFC1, PDE7B, MLF1, MEIS1, MARCHF7, HMCES, GXYLT1, FBXO4, TRMT6, PHOSPHO2, OGFOD2, MCM8, CFAP210, ZNF182,
TRIAP1, SPACA5, SECISBP2L, RALGAPB, FNBP4, COPS7A, ZNG1A, AQR, RSL24D1, RRM1, MMADHC, MDN1, CYSTM1, SPTLC1, MCAT, USO1, UBR5, PRUNE1, MRPS17, MINDY1, FAM162A, CCN2, MIX23, TOMM22, STK32C,
LRRC27, CDK7, BUD13, RICTOR, MRPL19, FAF1, DR1, CNDP2, ASMTL, ARFGAP1, ZNF557, FYRD1, SPDYE14, SPDYE10, KIF2C, ZNF770, WDR62, THAP8, SAAL1, RADX, NUP133, LOC101928764, EEF1A1, ATXN3, ZNF862,
TOR1A, TAX1BP1, SENP5, PRKDC, POLR2K, PET117, PCNA, MCM4, KAT14, SLX9, CCDC50, ZNF674, UCHL3, DPY19L3, COMMD6, ASXL1, AP3B1, ETV5, CRH, ZFYVE27, TPD52L2, SLC35B4, RBPJ, IMPA1, CDK13,
ARK2N, TIPIN, PITPNB, NRL, FAM120B, DCAF11, RBBP5, RAP1B, PDE4D, NUDT15, KHK, CSNK2A1, COQ10B, TPRKB, SQLE, SCNM1, LYSMD1, DCUN1D5, CFAP418, ASB1, AP3M2, TRIM52, SEPTIN2, RNF141, NAGK
